# naproxen pharmacodynamics pathway

Organism: Rattus norvegicus
Source: Rat Genome Database Pathway Ontology annotations
Evidence codes: ISO sequence orthology

The pathway of naproxen-target interaction and of the biochemical or physiological responses to drug. Naproxen is an inhibitor of cyclooxygenase enzymes used in the treatment of pain and inflammation. Genetic variations can cause differences in the response of the organism to the drug.

Genes annotated directly: ISO from SMPDB (27):
- Ptgds (prostaglandin D2 synthase)
- Lta4h (leukotriene A4 hydrolase)
- Cbr1 (carbonyl reductase 1)
- Ggt1 (gamma-glutamyltransferase 1)
- Prxl2b (peroxiredoxin like 2B)
- Cyp2b3 (cytochrome P450, family 2, subfamily b, polypeptide 3)
- Cyp2j4 (cytochrome P450, family 2, subfamily j, polypeptide 4)
- Alox12b (arachidonate 12-lipoxygenase, 12R type)
- Tbxas1 (thromboxane A synthase 1)
- Ephx2 (epoxide hydrolase 2)
- Ptgs2 (prostaglandin-endoperoxide synthase 2)
- Cyp4f6 (cytochrome P450, family 4, subfamily f, polypeptide 6)
- Gpx1 (glutathione peroxidase 1)
- Cyp2u1 (cytochrome P450, family 2, subfamily u, polypeptide 1)
- Alox15b (arachidonate 15-lipoxygenase, type B)
- Alox15 (arachidonate 15-lipoxygenase)
- Ptgis (prostaglandin I2 synthase)
- Alox5 (arachidonate 5-lipoxygenase)
- Pla2g4b (phospholipase A2 group IVB)
- Ptges (prostaglandin E synthase)
- Ltc4s (leukotriene C4 synthase)
- Cyp2e1 (cytochrome P450, family 2, subfamily e, polypeptide 1)
- Akr1c3 (aldo-keto reductase family 1, member C3)
- Alox12 (arachidonate 12-lipoxygenase, 12S type)
- Cyp4f18 (cytochrome P450, family 4, subfamily f, polypeptide 18)
- Cyp2c79 (cytochrome P450, family 2, subfamily c, polypeptide 79)
- Ptgs1 (prostaglandin-endoperoxide synthase 1)

Identifier: PW:0001915
Parent terms: is a naproxen drug pathway
